Organism: Homo sapiens
Source: DSigDB
Evidence: PubChem bioassay activity

Targets (4):
- CYP3A4 (cytochrome P450 family 3 subfamily A member 4): Potency 25.1189 uM
- DRD3 (dopamine receptor D3)
- MAP3K3 (mitogen-activated protein kinase kinase kinase 3)
- TDP1 (tyrosyl-DNA phosphodiesterase 1): Potency 10.3225 uM; Potency 20.5962 uM; Potency 23.1093 uM

Compound: Nobiletin
